microRNA set: CCT4
Species: Homo sapiens
Database: miEAA, miRTarBase mature

microRNAs (37):
hsa-miR-4793-3p hsa-miR-548c-3p hsa-miR-186-5p hsa-miR-195-3p hsa-miR-1227-3p hsa-miR-6736-5p hsa-miR-149-5p hsa-miR-8485 hsa-miR-1262 hsa-miR-4701-3p hsa-miR-34c-3p hsa-miR-190a-3p hsa-miR-6512-3p hsa-miR-4252 hsa-miR-27b-5p hsa-miR-766-3p hsa-miR-5011-5p hsa-miR-4789-5p hsa-miR-1277-5p hsa-miR-6776-5p hsa-miR-208b-5p hsa-miR-6742-3p hsa-miR-4789-3p hsa-miR-16-2-3p hsa-miR-508-5p
hsa-miR-3941 hsa-miR-362-3p hsa-miR-193b-3p hsa-miR-7703 hsa-miR-29a-3p hsa-miR-6720-5p hsa-miR-661 hsa-miR-556-5p hsa-miR-208a-5p hsa-miR-329-3p hsa-miR-6849-3p hsa-miR-603
